GO term: labyrinthine layer morphogenesis
Species: Rattus norvegicus
Database: Gene Ontology annotations
Description: The process in which the labyrinthine layer of the placenta is generated and organized.
Identifier: GO:0060713
Parent terms: is a embryonic morphogenesis; part of embryonic placenta morphogenesis; part of labyrinthine layer development
Child terms with annotated genes: branching involved in labyrinthine layer morphogenesis (14); chorio-allantoic fusion (10)
Aspect: biological process
Evidence codes: ISO sequence orthology

Genes annotated directly (3):
- Ncoa1 (nuclear receptor coactivator 1): acts upstream of or within, ISO
- Ncoa3 (nuclear receptor coactivator 3): acts upstream of or within, ISO
- Gjb5 (gap junction protein, beta 5): acts upstream of or within, ISO

Further genes annotated to more specific terms (24):
Adm Bmp5 Bmp7 Ccn1 Dnajb6 Erf Fgfr2 Fzd5 Gcm1 Grb2 Grhl2 Il10 Itga4 Lef1 Llgl2 Rspo3 Socs3 Spint1 Spint2 St14 Tmed2 Vcam1 Wnt7b Zfp36l1
